Organism: Homo sapiens
Source: Rat Genome Database disease ontology annotations
Evidence codes: IAGP association of genotype and phenotype

Genes annotated directly (1):
- MBTPS1 (membrane bound transcription factor peptidase, site 1): IAGP from ClinVar; IAGP from OMIM

Disease: cataract, alopecia, oral mucosal disorder, and psoriasis-like syndrome
A syndrome characterized by early-onset lens cataract, generalized nonscarring alopecia, oral mucosal disorder, and severe psoriasiform skin lesions affecting the scalp, facial, inguinal region, buttocks and lower extremities that has material basis in compound heterozygous mutation in the MBTPS1 gene on chromosome 1p21.
Identifier: DOID:0070789
Synonyms: CAOP; CAOP syndrome
Parent terms: is a autosomal recessive disease; is a syndrome
